Disease: Juvenile CLN5 disease
Species: Homo sapiens
Database: Orphanet rare diseases and associated genes
Identifier: ORPHA:699807
Parent terms: is a CLN5 disease

Associated genes (1):
- CLN5 (CLN5 lysosomal BMP synthase): disease-causing germline mutation(s), PMID:2412666 PMID:34733232 PMID:34684815
